Organism: Homo sapiens
Source: Enrichr library Rare Diseases GeneRIF Gene Lists
Set type: genes associated with a disease
Resource: https://www.ncbi.nlm.nih.gov/gene/about-generif

Genes (294):
HAVCR2, SMARCB1, BCL6, MGMT, APP, BSG, LATS2, LATS1, SERPINF1, MAF, AHR, SDHD, NF2, IL6, SOCS1, OGG1, BICRA, BNIP3, SOS1, MUTYH, SDHB, XRCC3, CDKN2B-AS1, MSH2, EIF4G1,
PTEN, CCN5, CCN1, AXL, TPX2, EXOC3, ACTA2, CALM1, KCTD12, LGALS3, HRAS, SIX1, MUC4, RAC1, MET, KLF4, L1CAM, MIR10B, CDKN2A, VCP, AKT2, MME, JAK2, MSH6, MIR206,
MAGEA4, TGFB1, PDLIM2, EGF, CDH1, CTNNA3, TP53, NRAS, TYK2, ERCC5, ERBB2, TBXT, NF1, CD44, MAGEB2, NCAN, CXCL12, COQ6, CD274, SPP1, MAPK1, KIT, XRCC2, SCN11A, DNMT1,
PDCD1, KDM1A, IGF1, SMARCE1, NEK2, MAP2K2, ERCC2, MN1, PBK, MIR204, FOS, TNC, SMTN, TPT1, TRPV4, AKT1, EIF4E, IGF1R, GNAQ, MAG, MIR30D, RYR1, BCAN, TNF, NGFR,
STAT3, MIR1-2, GNAS, RELA, CD34, TERT, CHEK2, NES, SEMA4F, AURKA, IGF2BP3, VEGFA, FGF2, MUC16, MEIS1, H3C1, BUB1B, SPRED1, PDGFRA, NR0B1, ATAD5, AQP4, MITF, SOX9, XRCC1,
PTGS2, GAP43, MIR29A, BRCA2, SUZ12, NBN, MAPK8, SOX10, RASSF1, MAGEA3, ESR1, PTPN11, PIK3CA, IDH1, WWTR1, NRG1, CALB2, AVPR2, MKI67, CDKN1A, TOP2A, MTOR, BMP2, CDK4, SIRT1,
RNF213, JUN, IGFBP3, CNNM4, MIR30A, PTPRJ, YAP1, S100B, SRC, ARHGEF7, GAS6, ABCB1, FASN, FOXM1, IGFBP1, ANO1, MIR1-1, BAP1, EWSR1, ERCC4, IL17A, KDM2B, EZH2, HMMR, CDK6,
HIF1A, PPP1R14A, SOD1, EIF4A3, BIRC5, TAGLN, PTTG1, CCN4, EED, PDGFD, MIR671, KRAS, CYP19A1, SEMA3F, ATF2, CAV1, MIR21, WT1, EIF4EBP1, TRAF7, LZTR1, CX3CR1, THBD, DACH1, CRTC1,
KDR, CRABP2, XRCC4, AKR1C3, HSF1, MIB1, EYA4, MTHFR, EFNA3, SLIT2, S100A6, PCNA, RET, ALK, EXOC4, MAP1LC3A, CXCR4, RALA, XPC, BDNF, RAD52, IL12RB1, MIR210, GH1, PRNP,
BRIP1, AQP1, GNA11, KIR2DL5A, BRAF, P2RX7, HSP90AA1, AQP6, PKD1, ALDH1A1, IL1B, EGFR, SOX2, CHSY1, NCOA1, CSNK2A1, CTAG1B, LIG4, MIR381, PRKCZ, LRPPRC, ACKR3, MIR29C, RAD51, DCAF1,
FOLH1, CTNNB1, DHH, RAD23B, HDAC8, MDM2, RPSA, TK1, CCND1, ATRX, MIR152, CLDN4, MIR765, RARRES1, PDPN, BRCA1, CX3CL1, IGF2, TNFSF10, CDKN2B, PAX3, TRPA1, GPX1, BCL2L1, LIG1,
OMG, POLB, CCL5, KPNB1, ZNF350, MAP2K1, CLDN1, KSR1, SCN10A, IRS2, APEX1, TLE1, UCHL1, IDH2, PARP1, BRD4, CCN3, EZR, AREG

Gene set: Nerve sheath neoplasm
